# OVOL2 (ovo like zinc finger 2)

Organism: Homo sapiens
Source: ChEA3 tissue library, pancreas
Content: genes co-expressed with the factor in samples of this tissue

Co-expressed genes (300):
CBLC, C6orf132, NT5C, FUT2, IQANK1, ASL, RASAL1, KRTCAP3, RAB25, SACK1E, SIGIRR, EPS8L3, REX1BD, GALE, TMC5, ARHGAP8, NEK8, ELMO3, C1orf35, HOOK2, TRPM4, LLGL2, PKP3, ZNF524, PNKD,
RABGGTA, FOXQ1, AMN, TRADD, SYNGR2, RP11-640B6.1, ARHGEF16, MIR1199, HDHD3, DGAT1, C8orf82, STAP2, RAB40B, ABHD11, TESC, EPN3, LAD1, SIRT7, ADAP1, MAGIX, TMUB1, PAXX, TRPT1, NOXA1, LENG9,
TM4SF5, POLM, ZFPM1, FAM86DP, ANKRD22, PLA2G10, CNKSR1, SHARPIN, CCDC24, PNKP, TMC4, CWC25, TSEN54, ERN2, BIN3, POLD4, ANKRD54, SLX1A, FASTK, SLC33A2, TJP3, VPS28, RABEP2, RNASET2, MST1R,
NAPRT, MARVELD3, SPACA4, KLK4, ZNF321P, GCC2, TBC1D22A, BIK, GFUS, AKR7L, SH2D3A, GMDS, ETHE1, RBBP8NL, TMCO4, SH2D4A, MCRIP2, FXYD3, DQX1, MUTYH, CRACR2B, RUSC1, MSLN, SCRN2, ZC3H3,
ABHD17C, DOK7, BAIAP2L2, RAB4B, GALNT6, PA2G4P4, FA2H, ENTPD2, PHKG2, DUS1L, SLC29A2, PGLS, PLEKHN1, SGSM3, RAB40C, HID1, RNF126, DUSP28, MZT2A, C19orf25, COQ4, TRABD, TKFC, ZFTRAF1, ANXA11,
RING1, INAFM1, CCDC159, TRIM11, S100A16, PLAUR, COMT, TMEM54, OXLD1, KCTD13, MYH14, RASSF7, NUBP2, ESRP2, ZMYND15, ADCK5, NSUN5P2, C9orf152, KCNE3, NELFA, SRC, MTG1, FAM3D, SPSB3, FAM3A,
HSH2D, MLPH, LRRC45, RAD17P1, ATP2C2, MUC1, ADAT3, SULT1A3, CIMIP2C, MGLL, RPL7P14, P2RY11, GLI4, SYNE2, PICK1, ONECUT3, B3GALT4, ASB6, ARRDC1, FLAD1, PRR5, VSIG1, GSTK1, EPHA1, AC073657.1,
CCDC142, MISP, WDR83, RDH13, DEDD2, SPDYE4, CRYBG2, TREX1, MYRF, METTL26, SDR39U1, LARGE2, RP11-616K22.1, PRR15L, TSLIG3C, CDHR2, CAPN15, DTX2, FBXL8, ST6GALNAC1, BCL2L14, DNPEP, CAPN12, PRICKLE4, LPAR2,
DEGS2, SDCBP2, CKMT1B, NME3, PCYT2, RNPEPL1, RP11-90D4.4, EPHB3, PTK6, GPR35, ANKS3, COX19, GRTP1, GGA1, CFAP410, TSPO, IL17RE, MYO5C, SPDEF, RP11-392E22.9, STX10, DTX2P1, ZGPAT, NUDT14, FCGRT,
MZF1, SAMD10, SPIRE2, HMGXB4, ESS2, ACBD4, SPDYE2B, IDH3G, SPPL2B, CTC-461H2.2, RHBDL2, SLC52A3, SPATA2L, MPHOSPH8, CAPN8, U2AF1L4, KLC4, BDH1, PERM1, CDR2L, GOLGB1, CYP2C58P, GNPTG, CREB3L1, RP11-635N19.2,
PNPLA2, WASHC1, EPS8L1, UCKL1, HGS, FOSL1P1, NR1I2, ARHGEF38, IRF7, INAVA, DHRS1, ARHGEF1, DNAJC4, AC003989.3, SFSWAP, CC2D1A, DNM2, ENOSF1, AP4M1, CAPN9, PWWP2B, DNAJC1, LSR, SLC39A4, JUP,
WASH7P, ZNF205, RRN3P3, MRPL41, TTF1, TLCD2, VWA2, SFTA2, MRPS21P9, STXBP2, BCAS1, TAPBPL, CDC42EP1, SLC66A1, TMEM38A, RBM22P2, KB-1562D12.2, NUDT22, PLPP2, TCF25, FUT3, JMJD8, PRSS22, SACK1H, MXD3
